NKX2-8 (NK2 homeobox 8)
Homo sapiens, ChEA3 tissue library, innate immunity

Content: genes co-expressed with the factor in samples of this tissue

Co-expressed genes (300):
RP11-787P24.2, RP11-290I21.2, RSL24D1P5, HSPE1P19, SERPINB8P1, KB-1572G7.5, RP11-1100L3.4, RP11-322A17.1, AF196972.3, TP53TG3C, GPAA1P1, NXNL1, AL590762.7, RP11-262H14.11, RP3-399J4.2, AC090958.5, CLTRN, RSPH6A, DHDH, RP11-114H24.2, RP11-173A6.2, RAB42, AC094019.4, MSH4, RP11-411B10.8,
RPL36P4, HMGB3P24, FAM167B, AC005779.2, RP11-17P16.2, SFTPC, RP11-331F4.4, AC009133.23, RNF183, RPS3AP24, ST13P12, RP11-90H3.2, PPP3R2, P2RY4, CHCHD2P2, RP11-214K3.25, RP11-434D2.10, HMGN2P41, RP11-163O19.8, FAM86MP, SPATA31F1, TMEM52, RBP4, TRAV8-7, HES2,
FO538757.2, PFN1P6, LRRC63, RP11-378J18.6, CCDC87, RANP4, ENTPD5, NUPR1, RP11-109N23.6, CTAGE8, RP11-927P21.9, INHBC, RP11-443P15.2, PRCD, H2AC6, OR1L8, FHP1, MIMS2, ASB9P1, CNNM4, A4GNT, KMT5C, LA16C-4G1.4, FAM166AP2, MTND3P21,
AC003002.6, RP11-508N22.11, FAM166AP1, REXO1L5P, IGKV2D-19, DEFB114, HCG19P, STPG3, RP11-456N14.6, AC013269.5, RP11-707M1.9, RP11-132E11.3, RP11-626I20.2, DCXR, OR10G4, AC000078.5, SLC25A18P1, RP11-69H14.9, IGHVII-22-1, OR1P1, OR4A8, OR2H1, FMO10P, OR2T11, KRTAP4-9,
TPT1P13, VN2R1P, EPHX1, RP11-158C21.2, RP11-351E7.2, OR4U1P, OR5D3, RP11-88I21.1, UGT1A11P, SPACA5B, RCC2P6, KLK12, NPAS2, RHOT1P2, NT5CP1, OR2B6, RP11-738O11.12, AC007557.5, CYP4F10P, OTOP3, EPAS1, SIGLEC21P, NIP7P3, KRTAP15-1, OR13C8,
PDLIM1P2, OR7E19P, TBC1D20, COX6CP4, RP11-589M2.1, RP11-157E21.2, RP11-155G15.3, MLPH, FBP2P1, RP11-384D10.1, RP11-467M13.3, RP11-813B8.1, CTA-253N17.1, PCK2, CCER2, ARHGEF34P, CHAD, FMO7P, CDRT4, ARHGEF5, SOCS2P2, PRAMEF27, FTMT, FAM149B1, RP11-7G12.2,
PCYT2, OR4K14, RP11-107C16.2, CORO6, KRT18P43, RP11-562I5.1, AC018865.11, NUP58P1, OR10J9P, SNRPGP14, MYOCD, RP4-559A3.7, RFPL4AP1, GPRC5D, RP11-1292F20.1, KBTBD11-OT1, RP11-431K24.2, RP11-145O15.2, CTD-2342I9.1, SEC13P1, CD46, PRSS3P5, KRTAP13-1, KRT18P50, GBP7,
RP4-740C4.5, NRG2, PM20D1, RP5-891H21.1, RP11-384L8.2, AC171558.2, H1-0, RP1-37N7.6, UBD, MAS1LP2, AC005255.5, RPS3AP4, CTAGE15, ASPDH, ACOT6, RP11-636N17.1, GS1-115M3.4, PRAMEF18, TEX38, AC074033.1, GPR153, AC098614.3, RP11-120K18.3, OR5BQ1P, OR13A1,
CDCP1, OR2A9P, RP3-455E7.1, PI4KAP1, AC008069.2, OR5W2, EXOC3L4, ARSD, RP11-228G3.1, FAM86JP, RP11-690G19.4, PGK2, LL22NC03-84E4.8, CSAG3, HEXIM1, C19orf18, H2BC20P, EZH1, TRBV3-2, FAM149B1P1, CCPG1, AC100821.1, RP11-508N22.9, KLK6, RP11-550I24.3,
LEPR, ZPR1, RLIMP2, PAICSP1, SLC4A11, RP11-582E3.4, CTD-2272G21.3, RP11-440E5.1, HAUS6P3, CXCL11, ENPP7P2, USP25, OR5BR1P, ZNF92P2, SESN2, RP11-585F1.6, RP11-290H9.2, MAGEA2, AK4P5, NUCB1, AC018641.7, MAGEA3, OR10J8P, AC004076.9, RP11-368M16.5,
RP11-160C18.2, OR4A41P, RP5-879K22.1, RP11-2A1.1, RP11-12D5.3, CTD-2161E19.1, SLC71A2, RP11-96J19.4, CTD-2557P19.4, RP11-927P21.4, AC093724.2, SNRPD2P2, RPL21P24, GPX4, SLC52A1, CASTOR2, AK3, SLC38A10, ESYT1, PNLIP, RP11-958N24.1, PHYH, PGAM1P6, GKN2, TMEM41A,
PLA1A, DEFB103A, CTD-3199J23.6, BRIP1, CXCL10, GOLGA8O, LGALS3BP, SIAE, MARCKSL1P1, TMEM171, C1S, GOLGA2P3Y, RP11-812E19.14, GBP4, GDE1, OR2A14, RP1-20N2.7, ISCA1, SERPING1, PCOLCE2, GSTT2B, RP3-382I10.7, SLC2A4RG, CTC-398G3.1, LAMC2
